Organism: Homo sapiens
Source: Enrichr library Rummagene signatures
Set type: gene sets mined from supplementary tables of open-access papers
Resource: https://rummagene.com/

Labelled up (402):
ACAT2 ADRM1 ADSS2 AFG3L2 AGPAT2 AIP ALDOA ALG3 ANKRD13D ANXA1 ANXA2 ANXA2P2 APLP2 APRT ARHGDIA ARRB2 ATAD2 ATF4 ATOX1 ATP6V0B AUP1 BCAP31 BOP1 BRI3BP BRMS1
BSG CALR CANX CCDC124 CCDC85B CCT3 CCT5 CCT7 CCT8 CD33 CD63 CD84 CDV3 CEBPA CEBPZ CENPV CFD CHKA CHPT1 CIAPIN1 CLEC11A CLINT1 CMSS1 COPE COTL1
COX6B1 COX7A2 COX7A2P2 COX7B CST7 CTSG CYCS DCTPP1 DCXR DDIT4 DDX18 DDX21 DDX49 DENND10 DENND10P1 DHCR7 DKC1 DPM3 DSTN DYNC1H1 EBNA1BP2 EBP ECE2 ECI1 EEF2
EFTUD2 EIF3A EIF3B EIF4A1 EIF4EBP1 EIF4G1 EIF5 ENDOG ENO1 EPN1 ERP29 FAM107B FARSA FASN FBL FCER1A FCER1G FDFT1 FDPS FKBP11 FKBP4 FLNA FNBP4 FTL GADD45GIP1
GAL GALNT1 GAPDH GATA2 GDI2 GFI1B GHITM GLUL GPATCH4 GPI GRPEL1 GTPBP4 H1-10 H4C1 H4C11 H4C12 H4C13 H4C14 H4C15 H4C16 H4C2 H4C3 H4C4 H4C5 H4C6
H4C8 H4C9 HAX1 HCST HMGCS1 HMGN2 HNRNPM HNRNPU HPGDS HRH2 HSP90AB1 HSP90AB3P HSP90B1 HSP90B2P HSPA5 HSPA8 HSPA9 HSPBP1 HSPD1 IARS2 IDH3B IER2 IER3IP1 IFITM1 IFITM3
IGFBP2 IGLL1 IGLL5 ILF3 IMP3 IQGAP2 IRAK1 ISOC2 ITGA4 JARID2 KIF5B KRTCAP2 LAS1L LDHA LGALS1 LMO4 LONP1 LRPAP1 LRPPRC LRRC59 LSM7 LYZ MATK MAZ MCM3
MCM5 MCM7 MFSD12 MICOS13 MIF MLEC MMAB MPO MRPL12 MRPL41 MRPL52 MRPS12 MRPS21 MRPS26 MRPS34 MT-CO3 MT-CYB MT-ND1 MT-ND3 MT-ND4 MT-ND5 MT-ND6 MT1X MT2A MTDH
MYB MYBL2 MYDGF MYH9 MYO1F NAA10 NAA11 NAA38 NABP2 NBEAL1 NCOA4 NDUFA13 NDUFB2 NKTR NME1-NME2 NME2 NME2P1 NOLC1 NOP56 NPW NUCB2 NUCLEOLIN NUDC ODC1 P4HB
PA2G4 PABPC4 PCM1 PDAP1 PDCD11 PDIA3 PDIA6 PGAM1 PGAM4 PGD PGK1 PGP PHGDH PHPT1 PLAUR PLEK PLEKHB2 PLIN2 PMM2 PNP PODXL2 POLE3 POLR2I POLR2L PPIB
PPM1G PPP6R1 PRAM1 PRDX4 PRELID1 PRKCSH PRMT1 PRPF38B PRPF6 PRSS57 PSAT1 PSMA7 PSMC3 PSMD3 PSMD7 PSMD8 PTBP1 PTPN6 PTPN7 PUM3 PXK PYGL RAB32 RABL6 RAC3
RASGRP2 RBM39 RHOG RILPL2 RNASEH1 RNASET2 RNF130 RNF24 ROMO1 RPL17 RPL22L1 RPL28 RPL36 RPL36A RPL37A RPL37AP8 RPL7L1 RPS10 RPS19BP1 RPS26 RPS26P11 RPS27 RPS28 RPS5 RRBP1
RUNX1 RUVBL1 RUVBL2 SAMD1 SAMM50 SDF2L1 SEC61A1 SERBP1 SERPINB1 SET SETSIP SF3B1 SF3B2 SF3B5 SHMT2 SIGLEC6 SIGMAR1 SLBP SLC16A3 SLC1A5 SLC27A2 SLC27A5 SLC39A3 SLC75A1 SLC7A5
SLIRP SMARCA4 SMARCC1 SMC1A SNF8 SNRPG SNRPGP15 SON SORD SPI1 SPN SQLE SRGN SRM SRRM1 SRRM2 SSR1 SSRP1 ST3GAL4 STOML2 STUB1 STXBP2 SUPT16H SURF4 SYNCRIP
SYNGR2 TCF25 TDG TECR TFDP1 TFDP3 TGOLN2 THOP1 THRAP3 TIMM10 TIMM13 TIMM8B TIMP1 TKT TMA7 TMA7B TMED3 TMEM147 TMEM258 TMEM97 TNFAIP8 TNFSF13B TOMM40 TOMM5 TOMM7
TPI1 TRAP1 TRIM28 TUBB6 TUFM TXNDC17 TXNL4A TXNRD1 UBE2M UBE2S UBL5 UQCR10 UQCR11 UQCRQ URI1 USP48 VAT1 VCP VDAC1 XBP1 XRCC6 YARS1 YDJC YIF1A YTHDC1
ZEB2 ZNF580

Gene set: PMC9810535-41590 2022 1370 MOESM3 ESM.xlsx-Table S3-MECOM Up Genes
Study: PMC9810535
